cell body
Homo sapiens, miEAA, miRPathDB GO Cellular component mature

microRNAs (4):
- hsa-miR-7704
- hsa-miR-744-5p
- hsa-miR-6867-5p
- hsa-miR-451a
